Phenotype: Death in childhood
Species: Homo sapiens
Database: Human Phenotype Ontology gene annotations
Description: Death in during childhood, defined here as between the ages of 2 and 10 years.
Identifier: HP:0003819
Parent terms: is a Age of death

Genes with this phenotype in their diseases (137):
- MRM2 (mitochondrial rRNA methyltransferase 2): mitochondrial DNA depletion syndrome 17 (OMIM:618567, 1/1)
- C18orf32 (chromosome 18 open reading frame 32): glycosylphosphatidylinositol biosynthesis defect 25 (OMIM:619985, 1/1)
- DKC1 (dyskerin pseudouridine synthase 1): Cataracts, Hearing Impairment, Nephrotic Syndrome, and Enterocolitis 1 (OMIM:301108, 7/15)
- EXOSC8 (exosome component 8): pontocerebellar hypoplasia, type 1C (OMIM:616081)
- VPS50 (VPS50 subunit of EARP/GARPII complex): neurodevelopmental disorder with microcephaly, seizures, and neonatal cholestasis (OMIM:619685, 1/2)
- EFEMP2 (EGF-like fibulin extracellular matrix protein 2): cutis laxa, autosomal recessive, type 1B (OMIM:614437, 1/3)
- SURF1 (SURF1 cytochrome c oxidase assembly factor): mitochondrial complex IV deficiency, nuclear type 1 (OMIM:220110, 2/2)
- CLCN3 (Cl-/H+ antiporter 3): neurodevelopmental disorder with seizures and brain abnormalities (OMIM:619517, 1/2)
- TTC7A (tetratricopeptide repeat domain 7A): gastrointestinal defects and immunodeficiency syndrome 1 (OMIM:243150, 1/5)
- NUP214 (nucleoporin 214): encephalopathy, acute, infection-induced, susceptibility to, 9 (OMIM:618426, 2/3)
- C2orf69 (chromosome 2 open reading frame 69): combined oxidative phosphorylation deficiency 53 (OMIM:619423, 2/12)
- GFM2 (GTP dependent ribosome recycling factor mitochondrial GFM2): combined oxidative phosphorylation deficiency 39 (OMIM:618397, 1/2)
- COX6B1 (cytochrome c oxidase subunit 6B1): mitochondrial complex IV deficiency, nuclear type 1 (OMIM:220110, 2/2)
- SLC17A5 (solute carrier family 17 member 5): free sialic acid storage disease, infantile form (OMIM:269920)
- LYRM7 (LYR motif containing 7): mitochondrial complex III deficiency nuclear type 8 (OMIM:615838, 1/1)
- FKRP (fukutin related protein): muscular dystrophy-dystroglycanopathy (congenital with brain and eye anomalies), type A5 (OMIM:613153, 1/1)
- NDUFB8 (NADH:ubiquinone oxidoreductase subunit B8): mitochondrial complex I deficiency, nuclear type 32 (OMIM:618252, 1/2)
- NEB (nebulin): arthrogryposis multiplex congenita-6 (OMIM:619334, 1/5)
- NAXD (NAD(P)HX dehydratase): NAD(P)HX dehydratase deficiency (OMIM:618321, 6/6)
- FCHO1 (FCH and mu domain containing endocytic adaptor 1): immunodeficiency 76 (OMIM:619164, 3/5)
- MFSD2A (MFSD2 lysolipid transporter A, lysophospholipid): microcephaly 15, primary, autosomal recessive (OMIM:616486, 2/3)
- CD3G (CD3 gamma subunit of T-cell receptor complex): combined immunodeficiency due to CD3gamma deficiency (OMIM:615607, 1/2)
- MTX2 (metaxin 2): mandibuloacral dysplasia progeroid syndrome (OMIM:619127, 1/7)
- MADD (MAP kinase activating death domain): deeah syndrome (OMIM:619004, 5/14); neurodevelopmental disorder with dysmorphic facies, impaired speech, and hypotonia (OMIM:619005, 1/9)
- OAS1 (2'-5'-oligoadenylate synthetase 1): pulmonary alveolar proteinosis with hypogammaglobulinemia (OMIM:618042, 2/5)
- FASTKD2 (FASTK mitochondrial RNA regulator 2): mitochondrial complex IV deficiency, nuclear type 1 (OMIM:220110, 2/2)
- FGB (fibrinogen beta chain): congenital afibrinogenemia (OMIM:202400, 3/10)
- ELOVL4 (ELOVL fatty acid elongase 4): ichthyosis, spastic quadriplegia, and impaired intellectual development (OMIM:614457, 1/2)
- SLC25A22 (solute carrier family 25 member 22): developmental and epileptic encephalopathy, 3 (OMIM:609304)
- ACTL6B (actin like 6B): developmental and epileptic encephalopathy, 76 (OMIM:618468, 3/11)
- RAB27A (RAB27A, member RAS oncogene family): Griscelli syndrome type 2 (OMIM:607624)
- HEXB (hexosaminidase subunit beta): Sandhoff disease (OMIM:268800, 5/5)
- WT1 (WT1 transcription factor): Meacham Winn Culler Syndrome (OMIM:608978, 1/13)
- DPH1 (diphthamide biosynthesis 1): developmental delay with short stature, dysmorphic facial features, and sparse hair 1 (OMIM:616901, 2/8)
- NDUFS7 (NADH:ubiquinone oxidoreductase core subunit S7): mitochondrial complex I deficiency, nuclear type 3 (OMIM:618224, 2/2)
- FTO (FTO alpha-ketoglutarate dependent dioxygenase): lethal polymalformative syndrome, Boissel type (OMIM:612938)
- ERCC6 (ERCC excision repair 6, chromatin remodeling factor): Cockayne syndrome type 2 (OMIM:133540, 3/3); cerebrooculofacioskeletal syndrome 1 (OMIM:214150)
- SLC52A3 (solute carrier family 52 member 3): Brown-Vialetto-van Laere syndrome 1 (OMIM:211530, 1/9)
- ELAC2 (elaC ribonuclease Z 2): combined oxidative phosphorylation defect type 17 (OMIM:615440, 1/5)
- DLD (dihydrolipoamide dehydrogenase): pyruvate dehydrogenase E3 deficiency (OMIM:246900, 1/1)
- CAMSAP1 (calmodulin regulated spectrin associated protein 1): cortical dysplasia, complex, with other brain malformations 12 (OMIM:620316, 1/7)
- ABCB11 (ATP binding cassette subfamily B member 11): progressive familial intrahepatic cholestasis type 2 (OMIM:601847)
- ACAD9 (acyl-CoA dehydrogenase family member 9): acyl-CoA dehydrogenase 9 deficiency (OMIM:611126, 2/4)
- ATP5MK (ATP synthase membrane subunit k): mitochondrial complex 5 (ATP synthase) deficiency, nuclear type 6 (OMIM:618683)
- ACTA1 (actin alpha 1, skeletal muscle): congenital myopathy 2B (OMIM:620265, 1/7); congenital myopathy 2c, severe infantile, autosomal dominant (OMIM:620278, 1/3)
- ATP1A2 (ATPase Na+/K+ transporting subunit alpha 2): developmental and epileptic encephalopathy 98 (OMIM:619605, 1/6)
- LTBP4 (latent transforming growth factor beta binding protein 4): cutis laxa with severe pulmonary, gastrointestinal and urinary anomalies (OMIM:613177, 1/4)
- FGA (fibrinogen alpha chain): congenital afibrinogenemia (OMIM:202400, 3/10)
- MRPL3 (mitochondrial ribosomal protein L3): combined oxidative phosphorylation defect type 9 (OMIM:614582, 2/4)
- RBMX (RNA binding motif protein X-linked): intellectual developmental disorder, X-linked, syndromic, Gustavson type (OMIM:309555)
- TSEN54 (tRNA splicing endonuclease subunit 54): pontocerebellar hypoplasia type 2A (OMIM:277470, occasional)
- NPC2 (NPC intracellular cholesterol transporter 2): Niemann-Pick disease, type C2 (OMIM:607625, 2/8)
- FADD (Fas associated via death domain): FADD-related immunodeficiency (OMIM:613759, 2/4)
- RINT1 (RAD50 interactor 1): infantile liver failure syndrome 3 (OMIM:618641, 1/3)
- PEX5 (peroxisomal biogenesis factor 5): peroxisome biogenesis disorder 2A (Zellweger) (OMIM:214110)
- LAT (linker for activation of T cells): severe combined immunodeficiency due to LAT deficiency (OMIM:617514, 1/3)
- CRPPA (CDP-L-ribitol pyrophosphorylase A): muscular dystrophy-dystroglycanopathy (congenital with brain and eye anomalies), type A, 7 (OMIM:614643, 2/5)
- ADCY5 (adenylate cyclase 5): neurodevelopmental disorder with hyperkinetic movements and dyskinesia (OMIM:619651, 1/3)
- MFF (mitochondrial fission factor): encephalopathy due to defective mitochondrial and peroxisomal fission 2 (OMIM:617086, 1/4)
- STT3B (STT3 oligosaccharyltransferase complex catalytic subunit B): STT3B-congenital disorder of glycosylation (OMIM:615597, 1/1)
- GFAP (glial fibrillary acidic protein): Alexander disease (OMIM:203450, 1/11)
- GAD1 (glutamate decarboxylase 1): developmental and epileptic encephalopathy 89 (OMIM:619124, 3/11)
- MT-TN (mitochondrially encoded tRNA asparagine): mitochondrial complex IV deficiency, nuclear type 1 (OMIM:220110, 2/2)
- TMEM70 (transmembrane protein 70): mitochondrial complex V (ATP synthase) deficiency, nuclear type 2 (OMIM:614052, 4/25)
- PQBP1 (polyglutamine binding protein 1): Renpenning syndrome (OMIM:309500, 4/52)
- PAM16 (presequence translocase associated motor 16): autosomal recessive spondylometaphyseal dysplasia, Megarbane type (OMIM:613320, 2/4)
- SCYL2 (SCY1 like pseudokinase 2): arthrogryposis multiplex congenita 4, neurogenic, with agenesis of the corpus callosum (OMIM:618766, 1/6)
- ERCC1 (ERCC excision repair 1, endonuclease non-catalytic subunit): cerebrooculofacioskeletal syndrome 4 (OMIM:610758, 1/1)
- RRAGC (Ras related GTP binding C): Long-Olsen-Distelmaier syndrome (OMIM:620609, 1/1)
- RARS2 (arginyl-tRNA synthetase 2, mitochondrial): pontocerebellar hypoplasia type 6 (OMIM:611523)
- RNU4ATAC (RNA, U4atac small nuclear): microcephalic osteodysplastic primordial dwarfism type I (OMIM:210710, 2/10)
- SMARCD2 (SWI/SNF related BAF chromatin remodeling complex subunit D2): specific granule deficiency 2 (OMIM:617475, 1/4)
- FARS2 (phenylalanyl-tRNA synthetase 2, mitochondrial): combined oxidative phosphorylation defect type 14 (OMIM:614946, 1/2)
- TACO1 (translational activator of cytochrome c oxidase I): mitochondrial complex IV deficiency, nuclear type 1 (OMIM:220110, 2/2)
- EFL1 (elongation factor like GTPase 1): Shwachman-Diamond syndrome 2 (OMIM:617941, 2/6)
- ABAT (4-aminobutyrate aminotransferase): GABA aminotransaminase deficiency (OMIM:613163, 2/2)
- COX15 (cytochrome c oxidase assembly factor COX15): mitochondrial complex IV deficiency, nuclear type 1 (OMIM:220110, 2/2)
- KARS1 (lysyl-tRNA synthetase 1): leukoencephalopathy, progressive, infantile-onset, with or without deafness (OMIM:619147, 2/7)
- PIGY (phosphatidylinositol glycan anchor biosynthesis class Y): hyperphosphatasia with impaired intellectual development syndrome 6 (OMIM:616809, 1/2)
- ERCC2 (ERCC excision repair 2, TFIIH core complex helicase subunit): cerebrooculofacioskeletal syndrome 2 (OMIM:610756, 2/2)
- MT-TS1 (mitochondrially encoded tRNA serine 1 (UCN)): mitochondrial complex IV deficiency, nuclear type 1 (OMIM:220110, 2/2)
- ZNFX1 (zinc finger NFX1-type containing 1): immunodeficiency 91 and hyperinflammation (OMIM:619644, 4/15)
- SLC33A1 (solute carrier family 33 member 1): Huppke-Brendel syndrome (OMIM:614482, 5/5)
- SERPINH1 (serpin family H member 1): osteogenesis imperfecta type 10 (OMIM:613848, 1/1)
- KRT5 (keratin 5): epidermolysis bullosa simplex 2d, generalized, intermediate or severe, autosomal recessive (OMIM:619599, 1/1)
- NDUFV1 (NADH:ubiquinone oxidoreductase core subunit V1): mitochondrial complex I deficiency, nuclear type 4 (OMIM:618225, 1/3)
- ARHGEF9 (Cdc42 guanine nucleotide exchange factor 9): developmental and epileptic encephalopathy, 8 (OMIM:300607, 1/1)
- PEX2 (peroxisomal biogenesis factor 2): peroxisome biogenesis disorder 5B (OMIM:614867, 1/1)
- NFIX (nuclear factor I X): Marshall-Smith syndrome (OMIM:602535)
- SCN1B (sodium voltage-gated channel beta subunit 1): developmental and epileptic encephalopathy, 52 (OMIM:617350, 1/1)
- PEX1 (peroxisomal biogenesis factor 1): peroxisome biogenesis disorder 1A (Zellweger) (OMIM:214100, 1/2)
- MBTPS2 (membrane bound transcription factor peptidase, site 2): IFAP syndrome 1, with or without BRESHECK syndrome (OMIM:308205, 2/13)
- VPS33A (VPS33A core subunit of CORVET and HOPS complexes): mucopolysaccharidosis-plus syndrome (OMIM:617303, 11/13)
- FGG (fibrinogen gamma chain): congenital afibrinogenemia (OMIM:202400, 3/10)
- PMM2 (phosphomannomutase 2): PMM2-congenital disorder of glycosylation (OMIM:212065, 1/20)
- AARS2 (alanyl-tRNA synthetase 2, mitochondrial): combined oxidative phosphorylation defect type 8 (OMIM:614096, 1/2)
- RNASEH2C (ribonuclease H2 subunit C): Aicardi-Goutieres syndrome 3 (OMIM:610329)
- NOP10 (NOP10 ribonucleoprotein): Cataracts, Hearing Impairment, Nephrotic Syndrome, and Enterocolitis 2 (OMIM:620425, 2/2)
- NAXE (NAD(P)HX epimerase): encephalopathy, progressive, early-onset, with brain edema and/or leukoencephalopathy, 1 (OMIM:617186, 10/11)
- HMGCL (3-hydroxy-3-methylglutaryl-CoA lyase): 3-hydroxy-3-methylglutaric aciduria (OMIM:246450)
- RMND1 (required for meiotic nuclear division 1 homolog): combined oxidative phosphorylation defect type 11 (OMIM:614922, 1/5)
- JPH2 (junctophilin 2): cardiomyopathy, dilated, 2E (OMIM:619492, 2/4)
- SEC31A (SEC31 homolog A, COPII component): neurodevelopmental disorder with spastic quadriplegia, optic atrophy, seizures, and structural brain anomalies (OMIM:618651, 2/2)
- SMN1 (survival of motor neuron 1, telomeric): spinal muscular atrophy, type 1 (OMIM:253300)
- MPI (mannose phosphate isomerase): MPI-congenital disorder of glycosylation (OMIM:602579, 1/2)
- TSEN2 (tRNA splicing endonuclease subunit 2): pontocerebellar hypoplasia type 2B (OMIM:612389, 2/3)
- TK2 (thymidine kinase 2): mitochondrial DNA depletion syndrome, myopathic form (OMIM:609560, 2/4)
- DTYMK (deoxythymidylate kinase): neurodegeneration, childhood-onset, with progressive microcephaly (OMIM:619847, 2/2)
- PLCB3 (phospholipase C beta 3): spondylometaphyseal dysplasia with corneal dystrophy (OMIM:618961, 1/2)
- TIMMDC1 (translocase of inner mitochondrial membrane domain containing 1): mitochondrial complex I deficiency, nuclear type 31 (OMIM:618251, 2/3)
- TNFRSF11A (TNF receptor superfamily member 11a): autosomal recessive osteopetrosis 7 (OMIM:612301, 1/8)
- PET100 (PET100 cytochrome c oxidase chaperone): mitochondrial complex IV deficiency, nuclear type 12 (OMIM:619055, 1/10)
- ATPAF2 (ATP synthase mitochondrial F1 complex assembly factor 2): mitochondrial complex V (ATP synthase) deficiency, nuclear type 1 (OMIM:604273, 1/1)
- PRPS1 (phosphoribosyl pyrophosphate synthetase 1): phosphoribosylpyrophosphate synthetase superactivity (OMIM:300661, 1/1)
- RNASEH2A (ribonuclease H2 subunit A): Aicardi-Goutieres syndrome 4 (OMIM:610333)
- TSFM (Ts translation elongation factor, mitochondrial): fatal mitochondrial disease due to combined oxidative phosphorylation defect type 3 (OMIM:610505)
- UBR1 (ubiquitin protein ligase E3 component n-recognin 1): Johanson-Blizzard syndrome (OMIM:243800)
- SNAP29 (synaptosome associated protein 29): CEDNIK syndrome (OMIM:609528, 3/7)
- GNPTAB (N-acetylglucosamine-1-phosphate transferase subunits alpha and beta): mucolipidosis type II (OMIM:252500)
- SCO1 (synthesis of cytochrome C oxidase 1): mitochondrial complex IV deficiency, nuclear type 1 (OMIM:220110, 2/2)
- COX5A (cytochrome c oxidase subunit 5A): mitochondrial complex IV deficiency, nuclear type 20 (OMIM:619064, 1/2)
- AP1S1 (adaptor related protein complex 1 subunit sigma 1): MEDNIK syndrome (OMIM:609313, 2/6)
- COX10 (cytochrome c oxidase assembly factor heme A:farnesyltransferase COX10): mitochondrial complex IV deficiency, nuclear type 1 (OMIM:220110, 2/2)
- OGDH (oxoglutarate dehydrogenase): oxoglutaricaciduria (OMIM:203740)
- LAMB2 (laminin subunit beta 2): Pierson syndrome (OMIM:609049, 2/4)
- SCO2 (synthesis of cytochrome C oxidase 2): mitochondrial complex IV deficiency, nuclear type 1 (OMIM:220110, 2/2)
- TPP2 (tripeptidyl peptidase 2): immunodeficiency 78 with autoimmunity and developmental delay (OMIM:619220, 1/2)
- NADK2 (NAD kinase 2, mitochondrial): progressive encephalopathy with leukodystrophy due to DECR deficiency (OMIM:616034, 1/1)
- PPCS (phosphopantothenoylcysteine synthetase): cardiomyopathy, dilated, 2c (OMIM:618189, 2/5)
- ATP7A (ATPase copper transporting alpha): Menkes disease (OMIM:309400)
- SUCLG1 (succinate-CoA ligase GDP/ADP-forming subunit alpha): mitochondrial DNA depletion syndrome 9 (OMIM:245400, 1/1)
- ATG7 (autophagy related 7): spinocerebellar ataxia, autosomal recessive 31 (OMIM:619422, 1/12)
- POT1 (protection of telomeres 1): cerebroretinal microangiopathy with calcifications and cysts 3 (OMIM:620368, 1/2)
- ALG11 (ALG11 alpha-1,2-mannosyltransferase): ALG11-congenital disorder of glycosylation (OMIM:613661, 1/2)
- CAD (carbamoyl-phosphate synthetase 2, aspartate transcarbamylase, and dihydroorotase): developmental and epileptic encephalopathy, 50 (OMIM:616457, 2/5)
- PTPRC (protein tyrosine phosphatase receptor type C): immunodeficiency 105 (OMIM:619924, 1/1)
- LAMA3 (laminin subunit alpha 3): epidermolysis bullosa, junctional 2B, severe (OMIM:619784, 1/1)
